Phenotype: Splenomegaly (part 1 of 2)
Species: Homo sapiens
Database: Human Phenotype Ontology gene annotations
Description: Abnormal increased size of the spleen.
Identifier: HP:0001744
Synonyms: Increased spleen size; Large spleen
Parent terms: is a Visceromegaly; is a Abnormal spleen morphology
Child terms with annotated genes: Hepatosplenomegaly (175); Fluctuating splenomegaly (2)

Genes with this phenotype in their diseases (442):
- ATP6AP1: immunodeficiency 47 (OMIM:300972, 8/14)
- CD27: lymphoproliferative syndrome 2 (OMIM:615122, 2/2)
- ERCC6 (ERCC excision repair 6, chromatin remodeling factor): Cockayne syndrome type 3 (ORPHA:90324, very rare); Cockayne syndrome type 2 (OMIM:133540)
- USP53: cholestasis, progressive familial intrahepatic, 7, with or without hearing loss (OMIM:619658, 4/7)
- CDAN1: anemia, congenital dyserythropoietic, type 1a (OMIM:224120)
- CCND1: Multiple myeloma (ORPHA:29073, very rare); Mantle cell lymphoma (ORPHA:52416, frequent)
- TNFRSF1B (TNF receptor superfamily member 1B): Sézary syndrome (ORPHA:3162, frequent); Classic mycosis fungoides (ORPHA:2584, occasional)
- PKHD1: Caroli disease (ORPHA:53035, occasional); polycystic kidney disease 4 (OMIM:263200, 3/16); Autosomal recessive polycystic kidney disease (ORPHA:731, frequent)
- KLRC4: Behçet disease (ORPHA:117, occasional)
- F8: X-Linked Thrombophilia due to Factor VIII Defect (OMIM:301071, 1/1)
- RORC: autosomal recessive mendelian susceptibility to mycobacterial diseases due to complete RORgamma receptor deficiency (OMIM:616622, 2/7)
- SH2D1A (SH2 domain containing 1A): X-linked lymphoproliferative disease due to SH2D1A deficiency (OMIM:308240, 2/6)
- CCDC47: trichohepatoneurodevelopmental syndrome (OMIM:618268, 2/4)
- RFXAP: MHC class II deficiency 4 (OMIM:620817, 1/1)
- ATP6V1B2: Zimmermann-Laband syndrome (ORPHA:3473, occasional)
- TNFRSF1A: Tumor necrosis factor receptor 1 associated periodic syndrome (ORPHA:32960, frequent)
- DDRGK1: spondyloepimetaphyseal dysplasia, Shohat type (OMIM:602557)
- SEC24C: 22q11.2 deletion syndrome (ORPHA:567, occasional)
- AKR1D1 (aldo-keto reductase family 1 member D1): congenital bile acid synthesis defect 2 (OMIM:235555)
- INPPL1: Opsismodysplasia (ORPHA:2746, occasional)
- HLA-B: Behçet disease (ORPHA:117, occasional)
- SEC23B: congenital dyserythropoietic anemia type 2 (OMIM:224100)
- NAE1: neurodevelopmental disorder with dysmorphic facies and ischiopubic hypoplasia (OMIM:620210, 3/4)
- NEK8: Renal-hepatic-pancreatic dysplasia (ORPHA:294415, occasional)
- ADAMTS3: Hennekam syndrome (ORPHA:2136, frequent)
- RINT1: infantile liver failure syndrome 3 (OMIM:618641, 2/3)
- IRF5: Primary biliary cholangitis (ORPHA:186, occasional)
- CBL: CBL-related disorder (OMIM:613563, 1/3)
- KIT: Systemic mastocytosis with associated hematologic neoplasm (ORPHA:98849, occasional)
- PHKB (phosphorylase kinase regulatory subunit beta): glycogen storage disease IXb (OMIM:261750, 2/15); Glycogen storage disease due to liver and muscle phosphorylase kinase deficiency (ORPHA:79240, occasional)
- VMA22: CCDC115-CDG (OMIM:616828)
- KPTN: macrocephaly-developmental delay syndrome (OMIM:615637, 2/9)
- ALDOA (aldolase, fructose-bisphosphate A): glycogen storage disease due to aldolase A deficiency (OMIM:611881, 1/1)
- POT1: pulmonary fibrosis and/or bone marrow failure syndrome, telomere-related, 8 (OMIM:620367, 1/1)
- LBR: Reynolds Syndrome (OMIM:613471)
- FASLG: Autoimmune lymphoproliferative syndrome (ORPHA:3261, very frequent); autoimmune lymphoproliferative syndrome type 1 (OMIM:601859)
- IDUA: Hurler syndrome (OMIM:607014); Hurler-Scheie syndrome (OMIM:607015); Scheie syndrome (ORPHA:93474, frequent); 2 more
- RUNX1: Chronic myeloid leukemia (ORPHA:521, frequent)
- CHD7: Omenn syndrome (ORPHA:39041, frequent)
- ABCG8: sitosterolemia 1 (OMIM:210250, 1/1); Sitosterolemia (ORPHA:2882, frequent)
- LPL: familial lipoprotein lipase deficiency (OMIM:238600)
- CSF3R: hereditary neutrophilia (OMIM:162830, 12/12)
- NPC2: Niemann-Pick disease, type C2 (OMIM:607625, 5/8)
- KDM6A: Kabuki syndrome 1 (OMIM:147920, 1/8)
- NGLY1 (N-glycanase 1): Alacrimia-choreoathetosis-liver dysfunction syndrome (ORPHA:404454, occasional)
- EPOR (erythropoietin receptor): primary familial polycythemia due to EPO receptor mutation (OMIM:133100)
- INPP5E: Joubert syndrome with hepatic defect (ORPHA:1454, occasional)
- TCF3: agammaglobulinemia 8b, autosomal recessive (OMIM:619824, 1/2)
- MMUT: Vitamin B12-unresponsive methylmalonic acidemia type mut- (ORPHA:79312, frequent)
- GLIS3: neonatal diabetes mellitus with congenital hypothyroidism (OMIM:610199, occasional)
- KCNN3: Zimmermann-Laband syndrome (ORPHA:3473, occasional)
- TLR4: Behçet disease (ORPHA:117, occasional)
- STAT1: autoimmune enteropathy and endocrinopathy - susceptibility to chronic infections syndrome (OMIM:614162, 4/10)
- POU2AF1: Primary biliary cholangitis (ORPHA:186, occasional)
- COG4: COG4-congenital disorder of glycosylation (OMIM:613489, occasional)
- FAH: tyrosinemia type I (OMIM:276700, 6/17); Tyrosinemia type 1 (ORPHA:882, occasional)
- BRAF: cardiofaciocutaneous syndrome 1 (OMIM:115150, 1/1)
- CYP2R1: Hypocalcemic vitamin D-dependent rickets (ORPHA:289157, occasional)
- RBCK1: polyglucosan body myopathy 1 with or without immunodeficiency (OMIM:615895, 2/3)
- PIGA: NEURODEVELOPMENTAL DISORDER WITH EPILEPSY AND HEMOCHROMATOSIS (OMIM:301072, 3/6); multiple congenital anomalies-hypotonia-seizures syndrome 2 (OMIM:300868, 1/1)
- GATA2: GATA2 deficiency spectrum (ORPHA:228423, frequent)
- VPS33A: mucopolysaccharidosis-plus syndrome (OMIM:617303, 19/20)
- MPL: Familial thrombocytosis (ORPHA:71493, frequent); Primary myelofibrosis (ORPHA:824, frequent); Essential thrombocythemia (ORPHA:3318, frequent); 1 more
- IFNG (interferon gamma): immunodeficiency 69 (OMIM:618963)
- ITK: lymphoproliferative syndrome 1 (OMIM:613011, 2/2)
- SLC37A4: congenital disorder of glycosylation, type IIw (OMIM:619525, 1/1); glycogen storage disease Ib (OMIM:232220, 1/1)
- UMPS: Hereditary orotic aciduria (ORPHA:30, frequent)
- G6PC3: autosomal recessive severe congenital neutropenia due to G6PC3 deficiency (OMIM:612541)
- NOD2: Blau syndrome (ORPHA:90340, occasional)
- SLC19A1: immunodeficiency 114 (OMIM:620603, 1/3)
- GPC3: Simpson-Golabi-Behmel syndrome (ORPHA:373, very frequent); Simpson-Golabi-Behmel syndrome type 1 (OMIM:312870, 1/6)
- STEAP3: severe congenital hypochromic anemia with ringed sideroblasts (OMIM:615234, 1/3)
- CD19: immunodeficiency, common variable, 2 (OMIM:240500)
- ALMS1: Alström syndrome (ORPHA:64, occasional)
- DLL4 (delta like canonical Notch ligand 4): Adams-Oliver syndrome 6 (OMIM:616589, 1/23)
- ATM: Mantle cell lymphoma (ORPHA:52416, frequent)
- SNX10: Autosomal recessive malignant osteopetrosis (ORPHA:667, very frequent); autosomal recessive osteopetrosis 8 (OMIM:615085, 6/8)
- IFNGR1: Behçet disease (ORPHA:117, occasional); immunodeficiency 27A (OMIM:209950)
- MAP2K1: Langerhans cell histiocytosis (ORPHA:389, frequent); cardiofaciocutaneous syndrome 1 (OMIM:115150, 1/1)
- HCK: autoinflammation with pulmonary and cutaneous vasculitis (OMIM:620296, 1/1)
- TLR8: immunodeficiency 98 with autoinflammation, X-linked (OMIM:301078, 5/6)
- VPS45: congenital neutropenia-myelofibrosis-nephromegaly syndrome (OMIM:615285, 7/7)
- MCM4: primary immunodeficiency with natural-killer cell deficiency and adrenal insufficiency (OMIM:609981)
- PTEN: macrocephaly-autism syndrome (OMIM:605309, very rare); Proteus-like syndrome (ORPHA:2969, occasional)
- TRAC: TCR-alpha-beta-positive T-cell deficiency (OMIM:615387, 1/2)
- ASXL1: Systemic mastocytosis with associated hematologic neoplasm (ORPHA:98849, occasional)
- CCBE1: Hennekam syndrome (ORPHA:2136, frequent)
- TNFSF15: Primary biliary cholangitis (ORPHA:186, occasional)
- RAB27A (RAB27A, member RAS oncogene family): Griscelli syndrome type 2 (ORPHA:79477, very frequent)
- DNASE1L3: Hypocomplementemic urticarial vasculitis (ORPHA:36412, occasional)
- MEFV: autosomal recessive familial Mediterranean fever (OMIM:249100, 5/115); Familial Mediterranean fever (ORPHA:342, occasional); Behçet disease (ORPHA:117, occasional)
- F5: Budd-Chiari syndrome (ORPHA:131, very frequent)
- GNS: mucopolysaccharidosis type 3D (OMIM:252940, 1/3)
- HSD3B7: Congenital bile acid synthesis defect type 1 (ORPHA:79301, frequent); congenital bile acid synthesis defect 1 (OMIM:607765, 3/13)
- HBG1 (hemoglobin subunit gamma 1): Hereditary persistence of fetal hemoglobin-beta-thalassemia syndrome (ORPHA:46532, very frequent); Hereditary persistence of fetal hemoglobin-sickle cell disease syndrome (ORPHA:251380, occasional)
- ALPK1: retinal dystrophy, optic nerve edema, splenomegaly, anhidrosis, and migraine headache syndrome (OMIM:614979, 12/14)
- DKC1: Dyskeratosis congenita (ORPHA:1775, occasional)
- EPB41: Hereditary elliptocytosis (ORPHA:288, occasional); elliptocytosis 1 (OMIM:611804)
- CPOX: harderoporphyria (OMIM:618892); hereditary coproporphyria (OMIM:121300)
- RFX5: MHC class II deficiency 3 (OMIM:620816, 1/2)
- SPTB: Hereditary elliptocytosis (ORPHA:288, occasional); Hereditary spherocytosis (ORPHA:822, frequent); hereditary spherocytosis type 2 (OMIM:616649, 2/2)
- CLCN7: hypopigmentation, organomegaly, and delayed myelination and development (OMIM:618541, 1/2); Autosomal recessive malignant osteopetrosis (ORPHA:667, very frequent); autosomal recessive osteopetrosis 4 (OMIM:611490, 1/2)
- OSTM1: Autosomal recessive malignant osteopetrosis (ORPHA:667, very frequent); autosomal recessive osteopetrosis 5 (OMIM:259720, 1/1)
- ADA2: deficiency of adenosine deaminase 2 (OMIM:615688, 13/14)
- PSMB8: proteasome-associated autoinflammatory syndrome 1 (OMIM:256040, 10/24)
- AGPAT2: congenital generalized lipodystrophy type 1 (OMIM:608594)
- POLD3: immunodeficiency 122 (OMIM:620869, 2/2)
- CALR (calreticulin): Budd-Chiari syndrome (ORPHA:131, very frequent); Primary myelofibrosis (ORPHA:824, frequent); Essential thrombocythemia (ORPHA:3318, frequent); 2 more
- RNF31: immunodeficiency 115 with autoinflammation (OMIM:620632, 2/2)
- IKZF3: immunodeficiency 84 (OMIM:619437, 1/3)
- ABL1: Chronic myeloid leukemia (ORPHA:521, frequent)
- DCLRE1C: Omenn syndrome (OMIM:603554); severe combined immunodeficiency due to DCLRE1C deficiency (OMIM:602450, 1/1); Omenn syndrome (ORPHA:39041, frequent)
- PNP: purine nucleoside phosphorylase deficiency (OMIM:613179)
- NHP2: Dyskeratosis congenita (ORPHA:1775, occasional)
- SAA1: AA amyloidosis (ORPHA:85445, occasional)
- THPO: Familial thrombocytosis (ORPHA:71493, frequent); thrombocythemia 1 (OMIM:187950, 1/5)
- ARID2: Coffin-Siris syndrome 6 (OMIM:617808, 1/1)
- PHKA2: Glycogen storage disease due to liver phosphorylase kinase deficiency (ORPHA:264580, very rare); glycogen storage disease IXa1 (OMIM:306000, 2/15)
- FCHO1: immunodeficiency 76 (OMIM:619164, 3/5)
- ALAS2: X-linked sideroblastic anemia (ORPHA:75563, occasional)
- DHCR24: Desmosterolosis (ORPHA:35107, occasional)
- ZFYVE19: cholestasis, progressive familial intrahepatic, 9 (OMIM:619849, 7/9)
- TRPV6: Neonatal severe primary hyperparathyroidism (ORPHA:417, very frequent)
- HSD17B4: d-bifunctional protein deficiency (OMIM:261515, 4/67)
- COX4I2: Exocrine Pancreatic Insufficiency, Dyserythropoietic Anemia, and Calvarial Hyperostosis (OMIM:612714, 2/5)
- SPIN4: Lui-Jee-Baron syndrome (OMIM:301114, 1/1)
- FMO3: severe primary trimethylaminuria (OMIM:602079)
- PEX2: peroxisome biogenesis disorder 5A (Zellweger) (OMIM:614866)
- TRNT1: congenital sideroblastic anemia-B-cell immunodeficiency-periodic fever-developmental delay syndrome (OMIM:616084, 4/11)
- RAG1: Omenn syndrome (OMIM:603554); Omenn syndrome (ORPHA:39041, frequent); Atypical/leaky severe combined immunodeficiency due to partial RAG defect (ORPHA:231154, very frequent)
- MED12: cholestasis-pigmentary retinopathy-cleft palate syndrome (OMIM:301068, 1/4)
- RPGRIP1L: Joubert syndrome with hepatic defect (ORPHA:1454, occasional)
- HFE: Symptomatic form of HFE-related hemochromatosis (ORPHA:465508, occasional); hemochromatosis type 1 (OMIM:235200)
- GBA1: Gaucher disease type 3 (ORPHA:77261, very frequent); Gaucher disease type 2 (ORPHA:77260, very frequent); Gaucher disease type 1 (ORPHA:77259, very frequent); 6 more
- RTEL1: Dyskeratosis congenita (ORPHA:1775, occasional)
- YARS1: neurologic, endocrine, and pancreatic disease, multisystem, infantile-onset 2 (OMIM:619418, 1/2)
- RC3H1: hemophagocytic lymphohistiocytosis, familial, 6 (OMIM:618998, 1/1)
- TNFRSF4: combined immunodeficiency due to OX40 deficiency (OMIM:615593)
- GAA: glycogen storage disease II (OMIM:232300)
- ABCB11: progressive familial intrahepatic cholestasis type 3 (OMIM:602347, 2/2); progressive familial intrahepatic cholestasis type 2 (OMIM:601847)
- DOCK11: autoinflammatory disease, multisystem, with immune dysregulation, X-linked (OMIM:301109, 2/4)
- GUSB: Mucopolysaccharidosis type 7 (ORPHA:584, frequent); mucopolysaccharidosis type 7 (OMIM:253220)
- MAN2B1: alpha-mannosidosis (OMIM:248500)
- PIK3R1: immunodeficiency 36 with lymphoproliferation (OMIM:616005); Activated PI3K-delta syndrome 2 (ORPHA:693681, frequent)
- PSMB10 (proteasome 20S subunit beta 10): Omenn syndrome (ORPHA:39041, frequent)
- NBEAL2: gray platelet syndrome (OMIM:139090); Gray platelet syndrome (ORPHA:721, frequent)
- NHEJ1: Cernunnos-XLF deficiency (OMIM:611291, 1/1)
- CASP8: autoimmune lymphoproliferative syndrome type 2B (OMIM:607271, 2/2)
- KLF1 (KLF transcription factor 1): congenital dyserythropoietic anemia type IVb (OMIM:620969, 1/1); Hereditary persistence of fetal hemoglobin-beta-thalassemia syndrome (ORPHA:46532, very frequent); Hereditary persistence of fetal hemoglobin-sickle cell disease syndrome (ORPHA:251380, occasional); 1 more
- JAK2: primary familial polycythemia due to EPO receptor mutation (OMIM:133100); Budd-Chiari syndrome (ORPHA:131, very frequent); polycythemia vera (OMIM:263300, 30/31); 5 more
- NLRP1: autoinflammation with arthritis and dyskeratosis (OMIM:617388, 1/3)
- MCTS1: immunodeficiency 118 (OMIM:301115, 2/7)
- NDUFS4: mitochondrial complex I deficiency, nuclear type 1 (OMIM:252010, 1/2)
- ERAP1: Behçet disease (ORPHA:117, occasional)
- CC2D2A: Joubert syndrome with hepatic defect (ORPHA:1454, occasional)
- RREB1: 22q11.2 deletion syndrome (ORPHA:567, occasional)
- RAG2 (recombination activating 2): Omenn syndrome (OMIM:603554); Omenn syndrome (ORPHA:39041, frequent)
- TREX1: Aicardi-Goutieres syndrome 1 (OMIM:225750, occasional)
- APOC2: familial apolipoprotein C-II deficiency (OMIM:207750, 2/2)
- HAMP: hemochromatosis type 2B (OMIM:613313)
- FGA: familial visceral amyloidosis (OMIM:105200)
- GALE: galactose epimerase deficiency (OMIM:230350)
- UROD: Hepatoerythropoietic porphyria (ORPHA:95159, occasional)
- IL1RN: sterile multifocal osteomyelitis with periostitis and pustulosis (OMIM:612852)
- PIEZO1: Dehydrated hereditary stomatocytosis (ORPHA:3202, frequent); lymphatic malformation 6 (OMIM:616843, 11/20); dehydrated hereditary stomatocytosis with or without pseudohyperkalemia and/or perinatal edema (OMIM:194380, occasional)
- NCF2: Chronic granulomatous disease (ORPHA:379, occasional); granulomatous disease, chronic, autosomal recessive, cytochrome b-positive, type 2 (OMIM:233710)
- SAMD9L: Ataxia-pancytopenia syndrome (ORPHA:2585, frequent)
- IFT56: biliary, renal, neurologic, and skeletal syndrome (OMIM:619534, 4/6)
- DHRSX: congenital disorder of glycosylation, type 1DD (OMIM:301133, 1/4)
- STXBP2: Familial hemophagocytic lymphohistiocytosis (ORPHA:540, frequent); familial hemophagocytic lymphohistiocytosis 5 (OMIM:613101, 1/1)
- SLC2A1: childhood onset GLUT1 deficiency syndrome 2 (OMIM:612126, 4/4); Stomatin-Deficient Cryohydrocytosis with Mental Retardation, Seizures, Cataracts, and Massive Hepatosplenomegaly (OMIM:608885, 1/1)
- RMRP: Omenn syndrome (ORPHA:39041, frequent)
- PIK3CD: Activated PI3K-delta syndrome 1 (ORPHA:693661, frequent); immunodeficiency 14 (OMIM:615513, 10/17)
- BTD: biotinidase deficiency (OMIM:253260)
- WRAP53: Dyskeratosis congenita (ORPHA:1775, occasional)
- FERMT3: leukocyte adhesion deficiency 3 (OMIM:612840, frequent)
- CD4: Whipple disease (ORPHA:3452, frequent)
- IRF4 (interferon regulatory factor 4): Whipple disease (ORPHA:3452, frequent); immunodeficiency 131 (OMIM:621097, 1/6)
- HPGD: Pachydermoperiostosis (ORPHA:2796, occasional)
- BCL11A (BCL11 transcription factor A): Hereditary persistence of fetal hemoglobin-sickle cell disease syndrome (ORPHA:251380, occasional)
- KMT2D: Kabuki syndrome 1 (OMIM:147920, 1/8)
- TET2: Acquired idiopathic sideroblastic anemia (ORPHA:75564, occasional); Systemic mastocytosis with associated hematologic neoplasm (ORPHA:98849, occasional); Primary myelofibrosis (ORPHA:824, frequent); 1 more
- PEPD: prolidase deficiency (OMIM:170100, 15/23); Prolidase deficiency (ORPHA:742, occasional)
- TMEM67: COACH syndrome 1 (OMIM:216360); Joubert syndrome with hepatic defect (ORPHA:1454, occasional)
- RNU4ATAC: Roifman syndrome (OMIM:616651)
- IDS: mucopolysaccharidosis type 2 (OMIM:309900, 1/1)
- LAT: severe combined immunodeficiency due to LAT deficiency (OMIM:617514, 3/3)
- SF3B1: Acquired idiopathic sideroblastic anemia (ORPHA:75564, occasional)
- CARD11: BENTA disease (OMIM:616452, 1/1)
- EPB42: Hereditary spherocytosis (ORPHA:822, frequent); hereditary spherocytosis type 5 (OMIM:612690, 1/1)
- LYN: autoinflammatory disease, systemic, with vasculitis (OMIM:620376, 1/1)
- NOTCH1: Adams-Oliver syndrome 5 (OMIM:616028, occasional)
- GEMIN4: neurodevelopmental disorder with microcephaly, cataracts, and renal abnormalities (OMIM:617913, 1/3)
- LIPA: Wolman disease (ORPHA:75233, frequent); Cholesteryl ester storage disease (ORPHA:75234, frequent); Wolman disease (OMIM:620151, 3/3); 1 more
- NPM1: Dyskeratosis congenita (ORPHA:1775, occasional)
- TINF2: Dyskeratosis congenita (ORPHA:1775, occasional)
- HIRA: 22q11.2 deletion syndrome (ORPHA:567, occasional)
- CYBB: Chronic granulomatous disease (ORPHA:379, occasional); granulomatous disease, chronic, X-linked (OMIM:306400)
- PSKH1 (protein serine kinase H1): cholestasis, progressive familial intrahepatic, 13 (OMIM:620962, 3/3)
- ACD: Dyskeratosis congenita (ORPHA:1775, occasional)
- HAVCR2: subcutaneous panniculitis-like T-cell lymphoma (OMIM:618398, very rare)
- SCYL1: acute infantile liver failure-cerebellar ataxia-peripheral sensory motor neuropathy syndrome (OMIM:616719, 3/3)
- HBA1 (hemoglobin subunit alpha 1): Hemoglobin Bart's fetalis syndrome (ORPHA:163596, frequent); hemoglobin H disease (OMIM:613978)
- ITCH: syndromic multisystem autoimmune disease due to ITCH deficiency (OMIM:613385)
- VPS33B: Progressive Familial Intrahepatic Cholestasis 12 (OMIM:620010, 2/3)
- AKT1: Proteus syndrome (ORPHA:744, occasional); Proteus syndrome (OMIM:176920)
- COX10: mitochondrial complex IV deficiency, nuclear type 3 (OMIM:619046, 1/2)
- BCL2: Follicular lymphoma (ORPHA:545, frequent)
- PDGFRA: hypereosinophilic syndrome (OMIM:607685)
- HLA-DRB1: Follicular lymphoma (ORPHA:545, frequent); Systemic-onset juvenile idiopathic arthritis (ORPHA:85414, occasional); sarcoidosis (OMIM:181000, occasional)
- NOP10: Dyskeratosis congenita (ORPHA:1775, occasional)
- TBX1: 22q11.2 deletion syndrome (ORPHA:567, occasional); DiGeorge syndrome (OMIM:188400, 8/78)
- PRKCD: autoimmune lymphoproliferative syndrome, type III caused by mutation in PRKCD (OMIM:615559, 1/3)
- STIM1 (stromal interaction molecule 1): combined immunodeficiency due to STIM1 deficiency (OMIM:612783, 2/3)
- MYO5B: cholestasis, progressive familial intrahepatic, 10 (OMIM:619868, 1/5)
- IL12RB1 (interleukin 12 receptor subunit beta 1): Primary biliary cholangitis (ORPHA:186, occasional)
- PIK3CG: immunodeficiency 97 with autoinflammation (OMIM:619802, 1/1)
- SYK: immunodeficiency 82 with systemic inflammation (OMIM:619381, 2/6)
- KCNH1 (potassium voltage-gated channel subfamily H member 1): Zimmermann-Laband syndrome 1 (OMIM:135500); Zimmermann-Laband syndrome (ORPHA:3473, occasional)
- IL6 (interleukin 6): Systemic-onset juvenile idiopathic arthritis (ORPHA:85414, occasional)
- CR2: immunodeficiency, common variable, 2 (OMIM:240500); immunodeficiency, common variable, 7 (OMIM:614699, 1/1)
- FAS: Behçet disease (ORPHA:117, occasional); Autoimmune lymphoproliferative syndrome (ORPHA:3261, very frequent); autoimmune lymphoproliferative syndrome type 1 (OMIM:601859)
- CD40LG (CD40 ligand): hyper-IgM syndrome type 1 (OMIM:308230)
- CSPP1 (centrosome and spindle pole associated protein 1): Joubert syndrome 21 (OMIM:615636, 1/19)
- TNFRSF9: immunodeficiency 109 with lymphoproliferation (OMIM:620282, 2/2)
